Stem cell, Amniotic fluid
Homo sapiens, CellMarker 2.0

Cell Ontology: CL:0000034
Papers: Endothelial differentiation of amniotic fluid-derived stem cells: synergism of biochemical and shear force stimuli. Stem cells and development 2009 (PMID 19508152) | Characteristics of human amniotic fluid mesenchymal stem cells and their tropism to human ovarian cancer. PloS one 2015 (PMID 25880317) | Differentiation of mesenchymal stem cells from human amniotic fluid to vascular endothelial cells. Acta histochemica 2016 (PMID 28017358) | Amniotic fluid stem cell-derived vesicles protect from VEGF-induced endothelial damage. Scientific reports 2017 (PMID 29203902)
Tissue: Amniotic fluid
Condition: normal

Marker genes (12):
- VEGFR-2: experiment (PMID 29203902)
- NT5E (5'-nucleotidase ecto): reported as CD73; experiment (PMID 25880317)
- POU5F1 (POU class 5 homeobox 1): reported as OCT4; experiment (PMID 19508152)
- THY1 (Thy-1 cell surface antigen): reported as CD90; experiment (PMID 19508152, 25880317)
- CD44 (CD44 molecule (IN blood group)): experiment (PMID 19508152)
- ALCAM (activated leukocyte cell adhesion molecule): reported as CD166; experiment (PMID 25880317)
- ANPEP (alanyl aminopeptidase, membrane): reported as CD13; experiment (PMID 19508152)
- ITGB1 (integrin subunit beta 1): reported as CD29; experiment (PMID 19508152)
- FLT1 (fms related receptor tyrosine kinase 1): reported as VEGFR-1; experiment (PMID 29203902)
- ENG (endoglin): experiment (PMID 19508152, 25880317)
- KIT (KIT proto-oncogene, receptor tyrosine kinase): reported as CD117; experiment (PMID 28017358)
- HLA-ABC: experiment (PMID 25880317)
